negative regulation of protein kinase activity by regulation of protein phosphorylation (GO:0044387)
Homo sapiens, miEAA, GO Annotations indirect mature

microRNAs (192):
hsa-miR-1-3p, hsa-miR-106a-5p, hsa-miR-106b-5p, hsa-miR-1199-5p, hsa-miR-1226-3p, hsa-miR-124-3p, hsa-miR-125a-5p, hsa-miR-125b-5p, hsa-miR-1273h-5p, hsa-miR-1286, hsa-miR-1291, hsa-miR-1301-3p, hsa-miR-130b-3p, hsa-miR-1324, hsa-miR-134-5p, hsa-miR-140-3p, hsa-miR-144-3p, hsa-miR-146a-3p, hsa-miR-148a-3p, hsa-miR-149-3p, hsa-miR-149-5p, hsa-miR-155-5p, hsa-miR-15b-5p, hsa-miR-16-1-3p, hsa-miR-17-5p,
hsa-miR-182-5p, hsa-miR-1825, hsa-miR-186-5p, hsa-miR-193b-3p, hsa-miR-197-3p, hsa-miR-19a-5p, hsa-miR-19b-1-5p, hsa-miR-19b-2-5p, hsa-miR-203b-3p, hsa-miR-2052, hsa-miR-208a-5p, hsa-miR-208b-5p, hsa-miR-20a-5p, hsa-miR-20b-5p, hsa-miR-2115-3p, hsa-miR-2115-5p, hsa-miR-218-5p, hsa-miR-2392, hsa-miR-23b-3p, hsa-miR-24-3p, hsa-miR-25-3p, hsa-miR-26b-5p, hsa-miR-27a-3p, hsa-miR-27b-3p, hsa-miR-296-3p,
hsa-miR-30a-5p, hsa-miR-30b-3p, hsa-miR-31-5p, hsa-miR-3118, hsa-miR-3121-3p, hsa-miR-3136-3p, hsa-miR-3140-3p, hsa-miR-3149, hsa-miR-3164, hsa-miR-3173-3p, hsa-miR-3173-5p, hsa-miR-320a-3p, hsa-miR-324-5p, hsa-miR-34a-5p, hsa-miR-3529-3p, hsa-miR-3605-5p, hsa-miR-3609, hsa-miR-3652, hsa-miR-3671, hsa-miR-3689a-3p, hsa-miR-3689b-3p, hsa-miR-3689c, hsa-miR-375-3p, hsa-miR-421, hsa-miR-4269,
hsa-miR-4272, hsa-miR-432-5p, hsa-miR-4428, hsa-miR-4430, hsa-miR-4450, hsa-miR-4468, hsa-miR-4469, hsa-miR-4484, hsa-miR-449b-3p, hsa-miR-4505, hsa-miR-450b-3p, hsa-miR-4521, hsa-miR-4645-5p, hsa-miR-4651, hsa-miR-4655-3p, hsa-miR-4673, hsa-miR-4694-3p, hsa-miR-4696, hsa-miR-4709-5p, hsa-miR-4713-3p, hsa-miR-4721, hsa-miR-4722-5p, hsa-miR-4727-5p, hsa-miR-4728-5p, hsa-miR-4755-3p,
hsa-miR-4766-5p, hsa-miR-4769-3p, hsa-miR-4794, hsa-miR-4796-3p, hsa-miR-484, hsa-miR-5000-5p, hsa-miR-5006-5p, hsa-miR-5088-5p, hsa-miR-512-3p, hsa-miR-514a-3p, hsa-miR-514b-3p, hsa-miR-516a-3p, hsa-miR-516b-3p, hsa-miR-5186, hsa-miR-5197-3p, hsa-miR-519a-3p, hsa-miR-519b-3p, hsa-miR-519c-3p, hsa-miR-519d-3p, hsa-miR-520d-5p, hsa-miR-524-5p, hsa-miR-526b-3p, hsa-miR-548ah-5p, hsa-miR-5580-5p, hsa-miR-5586-5p,
hsa-miR-561-5p, hsa-miR-5699-5p, hsa-miR-5787, hsa-miR-586, hsa-miR-593-5p, hsa-miR-598-3p, hsa-miR-607, hsa-miR-6075, hsa-miR-6079, hsa-miR-608, hsa-miR-6124, hsa-miR-619-5p, hsa-miR-625-5p, hsa-miR-630, hsa-miR-638, hsa-miR-646, hsa-miR-6506-5p, hsa-miR-651-3p, hsa-miR-6512-3p, hsa-miR-6513-3p, hsa-miR-664a-5p, hsa-miR-671-5p, hsa-miR-6715b-5p, hsa-miR-6720-5p, hsa-miR-6732-5p,
hsa-miR-6751-3p, hsa-miR-6752-5p, hsa-miR-6756-5p, hsa-miR-6766-5p, hsa-miR-6775-3p, hsa-miR-6779-5p, hsa-miR-6780a-5p, hsa-miR-6785-5p, hsa-miR-6799-3p, hsa-miR-6799-5p, hsa-miR-6803-3p, hsa-miR-6807-5p, hsa-miR-6809-5p, hsa-miR-6814-5p, hsa-miR-6817-5p, hsa-miR-6820-3p, hsa-miR-6821-3p, hsa-miR-6828-5p, hsa-miR-6842-3p, hsa-miR-6842-5p, hsa-miR-6849-3p, hsa-miR-6871-5p, hsa-miR-6883-5p, hsa-miR-6888-5p, hsa-miR-6891-5p,
hsa-miR-6894-5p, hsa-miR-7106-3p, hsa-miR-7106-5p, hsa-miR-7110-5p, hsa-miR-7155-3p, hsa-miR-7158-3p, hsa-miR-7162-5p, hsa-miR-769-3p, hsa-miR-8053, hsa-miR-8087, hsa-miR-873-5p, hsa-miR-874-5p, hsa-miR-889-5p, hsa-miR-92a-3p, hsa-miR-92b-3p, hsa-miR-93-3p, hsa-miR-93-5p
